# positive regulation of barbed-end actin filament capping

Organism: Rattus norvegicus
Source: Gene Ontology annotations
Aspect: biological process
Evidence codes: IMP mutant phenotype

Any process that activates or increases the frequency, rate or extent of barbed-end actin filament capping.

Genes annotated directly (2):
- Arpc2 (actin related protein 2/3 complex, subunit 2): involved in, IMP PMID:15252126
- Cfl1 (cofilin 1): involved in, IMP PMID:23704350

Identifier: GO:2000814
Synonyms: positive regulation of barbed-end actin capping activity; positive regulation of barbed-end F-actin capping activity; positive regulation of plus-end actin filament capping activity; positive regulation of plus-end F-actin capping activity
Parent terms: is a positive regulation of cellular component organization; is a regulation of barbed-end actin filament capping
Regulates: positively regulates barbed-end actin filament capping
